Organism: Homo sapiens
Source: miEAA, NPInter mature

microRNAs (1):
- hsa-miR-16-1-3p

microRNA set: MMP25
